GO0030659 cytoplasmic vesicle membrane
Homo sapiens, miEAA, miRWalk GO mature

microRNAs (93):
hsa-let-7a-5p, hsa-let-7b-5p, hsa-let-7c-5p, hsa-let-7g-5p, hsa-miR-1-3p, hsa-miR-101-3p, hsa-miR-103a-3p, hsa-miR-106b-5p, hsa-miR-107, hsa-miR-10a-3p, hsa-miR-122-5p, hsa-miR-124-3p, hsa-miR-125a-5p, hsa-miR-128-3p, hsa-miR-1296-5p, hsa-miR-130b-3p, hsa-miR-132-3p, hsa-miR-142-3p, hsa-miR-145-5p, hsa-miR-148a-3p, hsa-miR-148b-3p, hsa-miR-155-5p, hsa-miR-15a-5p, hsa-miR-15b-5p, hsa-miR-16-5p,
hsa-miR-17-5p, hsa-miR-181a-5p, hsa-miR-183-5p, hsa-miR-186-5p, hsa-miR-18a-3p, hsa-miR-18a-5p, hsa-miR-1914-5p, hsa-miR-192-5p, hsa-miR-193b-3p, hsa-miR-195-5p, hsa-miR-196a-5p, hsa-miR-196b-5p, hsa-miR-19a-3p, hsa-miR-19b-3p, hsa-miR-204-5p, hsa-miR-20a-5p, hsa-miR-21-5p, hsa-miR-215-5p, hsa-miR-218-5p, hsa-miR-222-3p, hsa-miR-23a-3p, hsa-miR-25-3p, hsa-miR-26a-5p, hsa-miR-26b-5p, hsa-miR-27b-3p,
hsa-miR-298, hsa-miR-29a-3p, hsa-miR-29b-3p, hsa-miR-29c-3p, hsa-miR-30a-5p, hsa-miR-30b-5p, hsa-miR-30c-2-3p, hsa-miR-30c-5p, hsa-miR-30d-3p, hsa-miR-30d-5p, hsa-miR-320a-3p, hsa-miR-320b, hsa-miR-324-3p, hsa-miR-324-5p, hsa-miR-328-3p, hsa-miR-331-3p, hsa-miR-335-5p, hsa-miR-340-5p, hsa-miR-34a-5p, hsa-miR-361-3p, hsa-miR-375-3p, hsa-miR-376a-5p, hsa-miR-421, hsa-miR-423-5p, hsa-miR-455-3p,
hsa-miR-484, hsa-miR-615-3p, hsa-miR-652-3p, hsa-miR-7-5p, hsa-miR-708-5p, hsa-miR-744-5p, hsa-miR-769-3p, hsa-miR-769-5p, hsa-miR-877-3p, hsa-miR-877-5p, hsa-miR-9-5p, hsa-miR-92a-3p, hsa-miR-92b-3p, hsa-miR-93-3p, hsa-miR-93-5p, hsa-miR-96-5p, hsa-miR-98-5p, hsa-miR-99a-5p
